Therapeutic Target Database, clinical trial target

Drugs by highest clinical status
Phase 3: SAR408701; Tusamitamab ravtansine
Phase 2: CAP1-6D (modulator); Pentacea; GI-6207 (modulator); CeaVac; Labetuzumab I-131; IDM-2101
Phase 1/2: AVX701 (modulator); CT84.66; CAR-T cells targeting CEA (car-t-cell-therapy); BDC-1001
Phase 1: Anti-CEA CAR-T cells (car-t-cell-therapy); Anti-CEA CAR-T cells (car-t-cell-therapy); CAR-T Cells targeting CEA (car-t-cell-therapy); RG7813 (inhibitor); AMG 211 (immunomodulator); Anti-CEA-CAR T (car-t-cell-therapy); 123-Iodine-labeled MFE-23; MV-CEA (modulator); CIGB-M3; CEA CAR-T; NEO-201
Discontinued in Phase 1/2: KSB-303
Investigative: HLL1-Fab-A3B3; ICT-037

Function: Mediates homophilic and heterophilic cell adhesion with other carcinoembryonic antigen-related cell adhesion molecules, such as CEACAM6. Plays a role as an oncogene by promoting tumor progression; induces resistance to anoikis of colorectal carcinoma cells. Cell surface glycoprotein that plays a role in cell adhesion, intracellular signaling and tumor progression.
Class: Immunoglobulin
Synonyms: Meconium antigen 100; Carcinoembryonic antigen-related cell adhesion molecule 5; CEA; CD66e antigen
Gene: CEACAM5
Target: Carcinoembryonic antigen CEA (CD66e)
